Organism: Homo sapiens
Source: miEAA, GO Annotations indirect mature

microRNAs (336):
hsa-miR-1206, hsa-miR-1245b-3p, hsa-miR-3929, hsa-miR-6730-3p, hsa-miR-548y, hsa-miR-3065-5p, hsa-miR-3666, hsa-miR-548ba, hsa-miR-3664-5p, hsa-miR-6500-3p, hsa-miR-665, hsa-miR-641, hsa-miR-6809-5p, hsa-miR-3609, hsa-miR-708-5p, hsa-miR-548ag, hsa-miR-3187-3p, hsa-miR-6871-5p, hsa-miR-6888-3p, hsa-miR-5787, hsa-miR-5680, hsa-miR-301a-3p, hsa-miR-4257, hsa-miR-520b-3p, hsa-miR-4781-3p,
hsa-miR-491-3p, hsa-miR-1183, hsa-miR-4716-5p, hsa-miR-379-5p, hsa-miR-193b-3p, hsa-miR-302b-3p, hsa-miR-6769a-3p, hsa-miR-454-3p, hsa-miR-548j-5p, hsa-miR-6860, hsa-miR-4643, hsa-miR-4696, hsa-miR-129-2-3p, hsa-miR-513c-5p, hsa-miR-4687-5p, hsa-miR-421, hsa-miR-377-5p, hsa-miR-580-3p, hsa-miR-6771-5p, hsa-miR-1303, hsa-miR-8054, hsa-miR-512-3p, hsa-miR-450a-1-3p, hsa-miR-6848-3p, hsa-miR-3128,
hsa-miR-519d-3p, hsa-miR-4650-3p, hsa-miR-548ab, hsa-miR-5582-3p, hsa-miR-557, hsa-miR-141-3p, hsa-miR-4799-5p, hsa-miR-548ae-5p, hsa-miR-609, hsa-miR-514b-5p, hsa-miR-7160-5p, hsa-miR-135b-3p, hsa-miR-324-3p, hsa-miR-570-5p, hsa-miR-5586-5p, hsa-miR-3660, hsa-miR-548ai, hsa-miR-1253, hsa-miR-520a-3p, hsa-miR-4536-5p, hsa-miR-4478, hsa-miR-302e, hsa-miR-3120-5p, hsa-miR-455-3p, hsa-miR-454-5p,
hsa-miR-4729, hsa-miR-548h-5p, hsa-miR-6859-3p, hsa-miR-373-5p, hsa-miR-3919, hsa-miR-106a-5p, hsa-miR-4649-3p, hsa-miR-221-5p, hsa-miR-33a-3p, hsa-miR-4307, hsa-miR-301b-3p, hsa-miR-6779-3p, hsa-miR-6776-5p, hsa-miR-4323, hsa-miR-6788-5p, hsa-miR-520c-3p, hsa-miR-6847-3p, hsa-miR-6516-3p, hsa-miR-548l, hsa-miR-4529-5p, hsa-miR-548as-5p, hsa-miR-1283, hsa-miR-6807-5p, hsa-miR-548s, hsa-miR-6134,
hsa-miR-149-5p, hsa-miR-4451, hsa-miR-6790-3p, hsa-miR-125b-2-3p, hsa-miR-548f-3p, hsa-miR-541-5p, hsa-miR-6878-5p, hsa-miR-589-3p, hsa-miR-6770-5p, hsa-miR-653-3p, hsa-miR-548c-5p, hsa-miR-93-5p, hsa-miR-373-3p, hsa-miR-4796-3p, hsa-miR-4756-3p, hsa-miR-526b-5p, hsa-miR-6077, hsa-miR-612, hsa-miR-132-3p, hsa-miR-20a-5p, hsa-miR-6821-3p, hsa-miR-302c-3p, hsa-miR-93-3p, hsa-miR-490-3p, hsa-miR-128-3p,
hsa-miR-302a-3p, hsa-miR-616-5p, hsa-miR-6719-3p, hsa-miR-4775, hsa-miR-19a-3p, hsa-miR-548a-3p, hsa-miR-3189-3p, hsa-miR-8073, hsa-miR-129-5p, hsa-miR-20b-5p, hsa-miR-548k, hsa-miR-4802-3p, hsa-miR-548d-5p, hsa-miR-4640-3p, hsa-miR-6865-5p, hsa-miR-6079, hsa-miR-371b-5p, hsa-miR-570-3p, hsa-miR-4635, hsa-miR-339-5p, hsa-miR-577, hsa-miR-1910-3p, hsa-miR-3680-3p, hsa-let-7b-5p, hsa-miR-365b-5p,
hsa-miR-374b-5p, hsa-miR-6510-3p, hsa-miR-4670-3p, hsa-miR-548ad-5p, hsa-miR-31-3p, hsa-miR-3190-5p, hsa-miR-5589-5p, hsa-miR-302d-3p, hsa-miR-4455, hsa-miR-450b-5p, hsa-miR-196a-3p, hsa-miR-6073, hsa-miR-485-5p, hsa-miR-4475, hsa-miR-874-3p, hsa-miR-4435, hsa-miR-6893-5p, hsa-miR-769-5p, hsa-miR-6772-5p, hsa-miR-6513-5p, hsa-miR-4295, hsa-miR-548ar-3p, hsa-miR-142-3p, hsa-miR-6778-5p, hsa-miR-6843-3p,
hsa-miR-4693-5p, hsa-miR-3122, hsa-miR-3617-5p, hsa-miR-8085, hsa-miR-106a-3p, hsa-miR-548a-5p, hsa-miR-3663-5p, hsa-miR-4330, hsa-miR-5189-5p, hsa-miR-520h, hsa-miR-520d-3p, hsa-miR-548au-5p, hsa-miR-452-3p, hsa-miR-124-3p, hsa-miR-223-3p, hsa-miR-548i, hsa-miR-1-3p, hsa-miR-1225-5p, hsa-miR-548av-5p, hsa-miR-3925-5p, hsa-miR-3943, hsa-miR-378a-5p, hsa-miR-8084, hsa-miR-744-5p, hsa-miR-375-3p,
hsa-miR-6808-5p, hsa-miR-548b-5p, hsa-miR-548w, hsa-miR-548ah-5p, hsa-miR-1272, hsa-miR-3612, hsa-miR-630, hsa-miR-4522, hsa-miR-1229-5p, hsa-miR-19b-3p, hsa-miR-221-3p, hsa-miR-6516-5p, hsa-miR-507, hsa-miR-21-5p, hsa-miR-4526, hsa-miR-520e-3p, hsa-miR-5692b, hsa-miR-548m, hsa-miR-3123, hsa-miR-6086, hsa-miR-4786-5p, hsa-miR-26b-5p, hsa-miR-30b-5p, hsa-miR-548bb-5p, hsa-miR-6746-5p,
hsa-miR-1277-5p, hsa-miR-615-3p, hsa-miR-372-3p, hsa-miR-3613-3p, hsa-miR-376a-3p, hsa-miR-7854-3p, hsa-miR-4268, hsa-miR-3614-5p, hsa-miR-371a-5p, hsa-miR-365a-5p, hsa-miR-619-3p, hsa-miR-548az-3p, hsa-miR-6849-3p, hsa-miR-4701-5p, hsa-miR-372-5p, hsa-miR-7-5p, hsa-miR-559, hsa-miR-30c-2-3p, hsa-miR-216b-5p, hsa-miR-588, hsa-miR-6894-5p, hsa-miR-24-3p, hsa-miR-200a-3p, hsa-miR-6815-5p, hsa-miR-519c-3p,
hsa-miR-7845-5p, hsa-miR-3529-5p, hsa-miR-520g-3p, hsa-miR-374a-5p, hsa-miR-887-3p, hsa-miR-30c-1-3p, hsa-miR-548ay-5p, hsa-miR-484, hsa-miR-130a-3p, hsa-miR-125b-5p, hsa-miR-4714-3p, hsa-miR-650, hsa-miR-4457, hsa-miR-7153-3p, hsa-miR-555, hsa-miR-193a-3p, hsa-miR-526b-3p, hsa-miR-130b-3p, hsa-miR-939-3p, hsa-miR-4768-3p, hsa-miR-889-3p, hsa-miR-1225-3p, hsa-miR-5692a, hsa-miR-888-5p, hsa-miR-4432,
hsa-miR-369-3p, hsa-miR-548e-3p, hsa-miR-129-1-3p, hsa-miR-548ak, hsa-miR-1827, hsa-miR-519a-3p, hsa-miR-7851-3p, hsa-miR-4282, hsa-miR-4789-5p, hsa-miR-548as-3p, hsa-miR-4505, hsa-miR-548o-5p, hsa-miR-4680-5p, hsa-miR-6511a-5p, hsa-miR-6131, hsa-miR-548aq-5p, hsa-miR-548am-5p, hsa-miR-2467-3p, hsa-miR-6736-3p, hsa-miR-92a-3p, hsa-miR-4642, hsa-miR-6499-3p, hsa-miR-324-5p, hsa-miR-940, hsa-miR-6731-5p,
hsa-miR-5692c, hsa-miR-3121-5p, hsa-miR-4284, hsa-miR-513b-5p, hsa-miR-4755-3p, hsa-miR-6884-5p, hsa-miR-30e-5p, hsa-miR-4267, hsa-miR-1285-3p, hsa-miR-3677-5p, hsa-let-7a-5p, hsa-miR-519b-3p, hsa-miR-3674, hsa-miR-6793-3p, hsa-miR-548ar-5p, hsa-miR-6887-3p, hsa-miR-1233-5p, hsa-miR-3913-5p, hsa-miR-7162-3p, hsa-miR-7156-3p, hsa-miR-1301-3p, hsa-miR-664b-5p, hsa-miR-6505-5p, hsa-miR-539-5p, hsa-miR-335-5p,
hsa-miR-6771-3p, hsa-miR-4722-5p, hsa-miR-3187-5p, hsa-miR-624-3p, hsa-miR-3662, hsa-miR-31-5p, hsa-miR-661, hsa-miR-548ap-5p, hsa-miR-106b-5p, hsa-miR-34b-3p, hsa-miR-17-5p

microRNA set: protein poly-ADP-ribosylation (GO:0070212)
